# negative regulation of cell size

Organism: Rattus norvegicus
Source: Gene Ontology annotations
Aspect: biological process
Evidence codes: IDA direct assay; IEA electronic annotation; IMP mutant phenotype; ISO sequence orthology

Any process that reduces cell size.

Genes annotated directly (10):
- Cfl1 (cofilin 1): acts upstream of or within, IDA PMID:16286931
- Tsc2 (TSC complex subunit 2): acts upstream of or within, IMP PMID:16286931
- Mfn2 (mitofusin 2): involved in, IMP PMID:27565029
- Akt1 (AKT serine/threonine kinase 1): acts upstream of or within, IDA PMID:16286931
- Tsc1 (TSC complex subunit 1): acts upstream of or within, ISO
- Ucn (urocortin): involved in, IDA PMID:19460778
- Cav3 (caveolin 3): involved in, IEA; ISO
- Mtor (mechanistic target of rapamycin kinase): acts upstream of or within, IMP PMID:16286931; ISO | involved in, IEA
- Mir223 (microRNA 223): involved in, IDA PMID:29110214
- C1qtnf9 (C1q and TNF related 9): acts upstream of or within, ISO

Genes annotated directly: involved in, ISO (4):
Akt1s1, Deptor, Pten, Rhoa

Identifier: GO:0045792
Synonyms: down regulation of cell size; down-regulation of cell size; downregulation of cell size
Parent terms: is a regulation of cell size
